# autosomal recessive disease

Organism: Homo sapiens
Source: Harmonizome dataset GWASdb SNP-Disease Associations
Set type: disease
Association: gene-disease associations by manual GWAS curation
Measurement: genetic association by data aggregation from genome-wide association and other genetic association studies

An autosomal genetic disease that is characterized by the presence of two mutated copies of the gene, both of which must be present in order for the disease or trait to develop. (Human Disease Ontology, DOID_0050737)

Genes (84):
- NPRL3 (NPR3 like, GATOR1 complex subunit)
- BCL11A (BCL11 transcription factor A)
- OR51B5 (olfactory receptor family 51 subfamily B member 5)
- HBB (hemoglobin subunit beta)
- UBQLNL (ubiquilin like)
- HBG1 (hemoglobin subunit gamma 1)
- OR51F1 (olfactory receptor family 51 subfamily F member 1)
- UGT1A10 (UDP glucuronosyltransferase family 1 member A10)
- OR52I2 (olfactory receptor family 52 subfamily I member 2)
- CSNK2A1 (casein kinase 2 alpha 1)
- OR51E2 (olfactory receptor family 51 subfamily E member 2)
- OR51I1 (olfactory receptor family 51 subfamily I member 1)
- RRM1 (ribonucleotide reductase catalytic subunit M1)
- STIM1 (stromal interaction molecule 1)
- OR51B6 (olfactory receptor family 51 subfamily B member 6)
- HBBP1 (hemoglobin subunit beta pseudogene 1)
- PCIF1 (phosphorylated CTD interacting factor 1)
- NAP1L4 (nucleosome assembly protein 1 like 4)
- CSMD1 (CUB and Sushi multiple domains 1)
- HBZ (hemoglobin subunit zeta)
- SYT9 (synaptotagmin 9)
- CT83 (cancer/testis antigen 83)
- SLC26A9 (solute carrier family 26 member 9)
- OTUD3 (OTU deubiquitinase 3)
- RFX3 (regulatory factor X3)
- TCF7L2 (transcription factor 7 like 2)
- ADGRL3 (adhesion G protein-coupled receptor L3)
- MCC (MCC regulator of Wnt signaling pathway)
- CDH9 (cadherin 9)
- NCKAP1L (NCK associated protein 1 like)
- AGTR2 (angiotensin II receptor type 2)
- SCAND3 (SCAN domain containing 3)
- PHEX (phosphate regulating endopeptidase X-linked)
- ST6GALNAC3 (ST6 N-acetylgalactosaminide alpha-2,6-sialyltransferase 3)
- PHACTR1 (phosphatase and actin regulator 1)
- HYKK (hydroxylysine kinase)
- SGCD (sarcoglycan delta)
- AHRR (aryl hydrocarbon receptor repressor)
- IFRD1 (interferon related developmental regulator 1)
- ABCB11 (ATP binding cassette subfamily B member 11)
- CDH26 (cadherin 26)
- CLEC12B (C-type lectin domain family 12 member B)
- CACNA2D2 (calcium voltage-gated channel auxiliary subunit alpha2delta 2)
- HK2 (hexokinase 2)
- ATP6V0A4 (ATPase H+ transporting V0 subunit a4)
- THRB (thyroid hormone receptor beta)
- NLGN4X (neuroligin 4 X-linked)
- SLC8A3 (solute carrier family 8 member A3)
- PLEKHG1 (pleckstrin homology and RhoGEF domain containing G1)
- SRGAP1 (SLIT-ROBO Rho GTPase activating protein 1)
- BMPR1A (bone morphogenetic protein receptor type 1A)
- MAP2K5 (mitogen-activated protein kinase kinase 5)
- IL17RD (interleukin 17 receptor D)
- SEMA5A (semaphorin 5A)
- DSCAM (DS cell adhesion molecule)
- TMEM233 (transmembrane protein 233)
- SYCE3 (synaptonemal complex central element protein 3)
- PRMT8 (protein arginine methyltransferase 8)
- ARHGEF3 (Rho guanine nucleotide exchange factor 3)
- CNTN4 (contactin 4)
- SPRED3 (sprouty related EVH1 domain containing 3)
- NRP1 (neuropilin 1)
- SNX29 (sorting nexin 29)
- DRD2 (dopamine receptor D2)
- CDH13 (cadherin 13)
- PLPP3 (phospholipid phosphatase 3)
- MED27 (mediator complex subunit 27)
- PAX8 (paired box 8)
- INTS13 (integrator complex subunit 13)
- USP43 (ubiquitin specific peptidase 43)
- WWOX (WW domain containing oxidoreductase)
- RAD51B (RAD51 paralog B)
- SVIL (supervillin)
- SLC24A2 (solute carrier family 24 member 2)
- RNF220 (ring finger protein 220)
- JAKMIP1 (janus kinase and microtubule interacting protein 1)
- KLHL33 (kelch like family member 33)
- UROC1 (urocanate hydratase 1)
- CSGALNACT1 (chondroitin sulfate N-acetylgalactosaminyltransferase 1)
- C14orf132 (chromosome 14 open reading frame 132)
- CDKN2B-AS1 (CDKN2B and CDKN2A antisense cis and trans regulatory RNA 1)
- LOC643542
- ACAN (aggrecan)
- CDKAL1 (CDKAL1 threonylcarbamoyladenosine tRNA methylthiotransferase)

Link: http://jjwanglab.org/gwasdb/gwasdb2/gwasdb2/go_trait/DOID:0050737
